# gene silencing by miRNA (GO:0035195)

Organism: Drosophila melanogaster
Source: FlyEnrichr library GO Biological Process 2018
Set type: genes annotated to a Gene Ontology biological process

Genes (15):
HPS4, AGO1, Ars2, NiPp1, Cbp80, me31B, DCP2, AGO2, Cbp20, CG17168, Dcr-1, gw, DCP1, pasha, Ge-1
